Organism: Drosophila melanogaster
Source: TargetScan Fly 7.2
Method: predicted from conserved seed matches in 3' UTRs; 8mer sites are usually the strongest, then 7mer-m8 and 7mer-A1

Predicted targets whose best site is 7mer-a1 (140):
- AANATL2 (Arylalkylamine N-acetyltransferase-like 2)
- Abl (Abl tyrosine kinase)
- Ace (Acetylcholine esterase)
- Akt (Akt kinase)
- betaTub60D (beta-Tubulin at 60D)
- BORCS5 (BLOC-1 related complex subunit 5)
- btl (breathless)
- BuGZ (Bub3 interacting GLEBS and Zinc finger domain protein)
- Cad86C (Cadherin 86C)
- Cbl (Cbl proto-oncogene)
- CdGAPr (Cd GTPase activating protein-related)
- CG10710 (uncharacterized protein)
- CG10734 (uncharacterized protein)
- CG10804 (uncharacterized protein)
- CG11000 (uncharacterized protein)
- CG11247 (uncharacterized protein)
- CG11779 (uncharacterized protein)
- CG12605 (uncharacterized protein)
- CG12730 (uncharacterized protein)
- CG13116 (uncharacterized protein)
- CG13197 (uncharacterized protein)
- CG13398 (uncharacterized protein)
- CG13501 (uncharacterized protein)
- CG1486 (uncharacterized protein)
- CG14879 (uncharacterized protein)
- CG15628 (uncharacterized protein)
- CG16995 (uncharacterized protein)
- CG2104 (uncharacterized protein)
- CG2975 (uncharacterized protein)
- CG30015 (uncharacterized protein)
- CG30020 (uncharacterized protein)
- CG31055 (uncharacterized protein)
- CG31808 (uncharacterized protein)
- CG32121 (uncharacterized protein)
- CG32547 (uncharacterized protein)
- CG34126 (uncharacterized protein)
- CG34300 (uncharacterized protein)
- CG34342 (uncharacterized protein)
- CG34376 (uncharacterized protein)
- CG4025 (uncharacterized protein)
- CG4239 (uncharacterized protein)
- CG42404 (uncharacterized protein)
- CG42700 (uncharacterized protein)
- CG42831 (uncharacterized protein)
- CG4297 (uncharacterized protein)
- CG43367 (uncharacterized protein)
- CG4393 (uncharacterized protein)
- CG45085 (uncharacterized protein)
- CG4615 (uncharacterized protein)
- CG46316 (uncharacterized protein)
- CG46319 (uncharacterized protein)
- CG4716 (uncharacterized protein)
- CG5021 (uncharacterized protein)
- CG5039 (uncharacterized protein)
- CG5087 (uncharacterized protein)
- CG6686 (uncharacterized protein)
- CG7457 (uncharacterized protein)
- CG7702 (uncharacterized protein)
- CG8188 (uncharacterized protein)
- CG9426 (uncharacterized protein)
- CG9663 (uncharacterized protein)
- Coq9 (Coenzyme Q9)
- cyc (cycle)
- Dg (Dystroglycan)
- Dop2R (Dopamine 2-like receptor)
- Drep2 (DNA fragmentation factor-related protein 2)
- drl (derailed)
- eag (ether a go-go)
- ebd1 (earthbound 1)
- eIF4G2 (eukaryotic translation initiation factor 4G2)
- EndoG (Endonuclease G)
- fipi (factor of interpulse interval)
- Fs (Follistatin)
- futsch (futsch)
- Galphao (G protein alpha subunit o)
- Gbp3 (Growth-blocking peptide 3)
- Gbs-76A (Glycogen binding subunit 76A)
- GIIIspla2 (Phospholipase A2 group III)
- Gos28 (Golgi SNARE, 28 kDa)
- HLH54F (HLH54F)
- homer (homer)
- Kdm2 (Lysine demethylase 2)
- Kul (Kuzbanian-like)
- l(3)neo38 (lethal (3) neo38)
- Leash (leash)
- lmd (lame duck)
- LRP1 (LDL receptor protein 1)
- Magi (magi)
- mbc (myoblast city)
- MCU (Mitochondrial calcium uniporter)
- mei-P26 (meiotic P26)
- meso18E (meso18E)
- Mgat2 (Mannosyl (alpha-1,6-)-glycoprotein beta-1,2-N-acetylglucosaminyltransferase)
- Mmp2 (Matrix metalloproteinase 2)
- NaCP60E (Na channel protein 60E)
- Nlg3 (Neuroligin 3)
- Ntf-2 (Nuclear transport factor-2)
- nwk (nervous wreck)
- OtopLc (Otopetrin-like c)
- PGAP1 (Post-GPI attachment to proteins 1)
- PIG-V (Phosphatidylinositol glycan anchor biosynthesis class V)
- pirk (poor Imd response upon knock-in)
- Plod (procollagen lysyl hydroxylase)
- pon (partner of numb)
- prd (paired)
- Prp6 (pre-mRNA processing factor 6)
- Ptp52F (Protein tyrosine phosphatase 52F)
- Rbfox1 (RNA-binding Fox protein 1)
- rdgBbeta (rdgBbeta)
- Rdl (Resistant to dieldrin)
- Rilpl (Rab interacting lysosomal protein like)
- RunxB (Runt related B)
- salm (spalt major)
- santa-maria (scavenger receptor acting in neural tissue and majority of rhodopsin is absent)
- Sb (Stubble)
- sca (scabrous)
- SCAR (SCAR)
- Seipin (seipin)
- Sema1a (Semaphorin 1a)
- slbo (slow border cells)
- sls (sallimus)
- Snoo (Sno oncogene)
- sns (sticks and stones)
- sqd (squid)
- Su(P) (Suppressor of ref(2)P sterility)
- superdeath (Suppressor of ER stress-induced death)
- sxe2 (sex-specific enzyme 2)
- temp (tempura)
- Tsp42Eg (Tetraspanin 42Eg)
- Tsp96F (Tetraspanin 96F)
- Ttd14 (TRPL translocation defect 14)
- ttk (tramtrack)
- TTLL5 (Tubulin tyrosine ligase-like 5)
- TwdlS (TweedleS)
- vig (vasa intronic gene)
- Vps24 (Vacuolar protein sorting 24)
- vsg (visgun)
- Wbp2 (WW domain binding protein 2)
- zfh2 (Zn finger homeodomain 2)
- zld (zelda)

Predicted targets whose best site is 7mer-m8 (95):
Ac76E Adk3 AGO1 Ak1 Antp Arl4 Arp8 babo babos bchs beta-Spec bol Bsg CG10265 CG10512 CG12883 CG13506 CG13748 CG14015 CG14200 CG14561 CG15024 CG15563 CG16711 CG17167
CG18480 CG30419 CG31191 CG3168 CG34136 CG42541 CG42691 CG42788 CG43693 CG43739 CG46315 CG5004 CG5397 CG5953 CG6006 CG7031 CG9098 CG9636 CG9849 Coq2 Cph CycB3 eyg fne fog
gb hang htl Klp68D Lnk Loxl2 luna metro mib2 mnb mRpL21 Ndg neur nito NKAIN noc Osi15 para peb PIG-Z PK1-R pros Psa Ptp69D raskol
Rbm13 Rcd2 Reck retn scrt sff side Src64B ste24a Syt12 Traf4 Ubqn up VAChT Vha100-1 Vta1 Wdfy2 wdp wit Ziz

Predicted targets whose best site is 8mer (100):
- be (ben)
- bi (bifid)
- brp (bruchpilot)
- bru2 (bruno 2)
- Bx (Beadex)
- CadN (Cadherin-N)
- CAH7 (Carbonic anhydrase 7)
- CG10011 (uncharacterized protein)
- CG10663 (uncharacterized protein)
- CG11168 (uncharacterized protein)
- CG12531 (uncharacterized protein)
- CG13048 (uncharacterized protein)
- CG13177 (uncharacterized protein)
- CG13300 (uncharacterized protein)
- CG13531 (uncharacterized protein)
- CG14024 (uncharacterized protein)
- CG14995 (uncharacterized protein)
- CG30076 (uncharacterized protein)
- CG32333 (uncharacterized protein)
- CG32687 (uncharacterized protein)
- CG32694 (uncharacterized protein)
- CG33090 (uncharacterized protein)
- CG34353 (uncharacterized protein)
- CG34354 (uncharacterized protein)
- CG3638 (uncharacterized protein)
- CG43187 (uncharacterized protein)
- CG43373 (uncharacterized protein)
- CG46308 (uncharacterized protein)
- CG46311 (uncharacterized protein)
- CG46320 (uncharacterized protein)
- CG4975 (uncharacterized protein)
- CG4984 (uncharacterized protein)
- CG6340 (uncharacterized protein)
- CG7255 (uncharacterized protein)
- CG7378 (uncharacterized protein)
- Con (Connectin)
- cpo (couch potato)
- Dhit (Double hit)
- dnc (dunce)
- dve (defective proventriculus)
- Eh (Eclosion hormone)
- fred (friend of echinoid)
- Gad1 (Glutamic acid decarboxylase 1)
- GlcAT-P (Glucuronyltransferase P)
- Hez (Hezron)
- Hipk (Homeodomain interacting protein kinase)
- JIL-1 (JIL-1 kinase)
- Kah (Kahuli)
- kek1 (kekkon 1)
- Lerp (lysosomal enzyme receptor protein)
- Liprin-gamma (Liprin-gamma)
- mahe (maheshvara)
- Meltrin (meltrin)
- Mical (Molecule interacting with CasL)
- msi (musashi)
- Nep4 (Neprilysin 4)
- nerfin-1 (nervous fingers 1)
- nrv3 (nervana 3)
- Octalpha2R (alpha2-adrenergic-like octopamine receptor)
- Opa1 (Optic atrophy 1)
- opm (opossum)
- Osi11 (Osiris 11)
- Osi21 (Osiris 21)
- Osi4 (Osiris 4)
- Osi8 (Osiris 8)
- osp (outspread)
- OtopLa (Otopetrin-like a)
- Pde9 (Phosphodiesterase 9)
- Pkc98E (Protein C kinase 98E)
- pns (pinstripe)
- rau (rau)
- Rbp (RIM-binding protein)
- Rbp9 (RNA-binding protein 9)
- Rcd6 (Reduction in Cnn dots 6)
- RecQ5 (RecQ5 helicase)
- rho (rhomboid)
- RhoGAP100F (Rho GTPase activating protein at 100F)
- RhoGAP68F (Rho GTPase activating protein at 68F)
- ringer (ringmaker)
- RYa-R (RYamide receptor)
- Sbf (SET domain binding factor)
- sens (senseless)
- SIFaR (SIFamide receptor)
- sm (smooth)
- Socs44A (Suppressor of Cytokine Signaling at 44A)
- sotv (sister of tout-velu)
- SP2353 (SP2353)
- spir (spire)
- srp (serpent)
- ss (spineless)
- step (steppke)
- sty (sprouty)
- Syt1 (Synaptotagmin 1)
- Tdg (Thymine DNA glycosylase)
- TM9SF3 (Transmembrane 9 superfamily protein member 3)
- Tmtc2 (Transmembrane O-mannosyltransferase targeting cadherins 2)
- Trpgamma (Transient receptor potential cation channel gamma)
- Ube4A (Ubiquitination factor E4A)
- Usf (Usf)
- waw (waclaw)

microRNA family: miR-9a-5p/9b-5p/9c-5p
